Cell type: Innate Lymphoid cell, Spleen
Species: Homo sapiens
Database: CellMarker 2.0
Cell Ontology: CL:0001065
Papers: geneBasis: an iterative approach for unsupervised selection of targeted gene panels from scRNA-seq. Genome biology 2021 (PMID 34872616)
Tissue: Spleen
Condition: normal

Marker genes (8):
- SOX4 (SRY-box transcription factor 4): experiment (PMID 34872616)
- TIB1: experiment (PMID 34872616)
- KLRB1 (killer cell lectin like receptor B1): experiment (PMID 34872616)
- AREG (amphiregulin): experiment (PMID 34872616)
- DDIT4 (DNA damage inducible transcript 4): experiment (PMID 34872616)
- ID2 (inhibitor of DNA binding 2): experiment (PMID 34872616)
- IL7R (interleukin 7 receptor): experiment (PMID 34872616)
- GNLY (granulysin): experiment (PMID 34872616)
